GO term: cellular_component
Species: Canis lupus familiaris
Database: Gene Ontology annotations
Description: A location, relative to cellular compartments and structures, occupied by a macromolecular machine. There are three types of cellular components described in the gene ontology: (1) the cellular anatomical entity where a gene product carries out a molecular function (e.g., plasma membrane, cytoskeleton) or membrane-enclosed compartments (e.g., mitochondrion); (2) virion components, where viral proteins act, and (3) the stable macromolecular complexes of which gene product are parts (e.g., the clathrin complex).
Identifier: GO:0005575
Synonyms: cell or subcellular entity; cellular component
Child terms with annotated genes: protein-containing complex (5706); cellular anatomical structure (17977)
Aspect: cellular component
Further genes annotated only to more specific terms: 18408
Evidence codes: IEA electronic annotation

Genes annotated directly (2):
- MIR105A (microRNA mir-105a): located in, IEA
- MIR105B (microRNA mir-105b): located in, IEA

Complexes and other annotated entities (1):
- familiaris (dog) Cfa-Mir-105-P2_pre stem-loop: located in, IEA
